# formin-nucleated actin cable

Organism: Candidozyma auris
Source: Gene Ontology annotations
Aspect: cellular component
Evidence codes: IEA electronic annotation

An actin filament bundle that consists of short filaments organized into bundles of uniform polarity, and is nucleated by formins. In fungal cells, myosin motors transport cargo along actin cables toward sites of polarized cell growth; actin cables may play a similar role in pollen tube growth.

Genes annotated directly (2):
- B9J08_001432: located in, IEA
- B9J08_002608: located in, IEA

Identifier: GO:0070648
Parent terms: is a parallel actin filament bundle
